Organism: Homo sapiens
Source: GenCC gene-disease validity submissions

Genes (1):
- UCHL1 (ubiquitin C-terminal hydrolase L1): moderate (autosomal recessive, Ambry Genetics); strong (autosomal recessive, Labcorp Genetics (formerly Invitae)) PMID:23359680 PMID:28007905; supportive (autosomal recessive, Orphanet) PMID:23359680; strong (autosomal recessive, PanelApp Australia) PMID:3340629 PMID:23359680

Disease: early-onset progressive neurodegeneration-blindness-ataxia-spasticity syndrome
Identifier: MONDO:0014209
